# superpathway of pyrimidine deoxyribonucleotides de novo biosynthesis

Organism: Homo sapiens
Source: HumanCyc, ConsensusPathDB

Genes (22):
NME2P1, NME1, CTPS1, NTPCR, NME3, NME5, RRM1, DUT, RRM2, RRM2B, CTPS2, TYMS, CMPK2, DTYMK, NME2, NME7, CAD, CMPK1, NME4, NME6, NME1-NME2, UMPS
